Organism: Mus musculus (genes given as human orthologs)
Source: Harmonizome dataset MPO Gene-Phenotype Associations
Set type: phenotype
Association: gene-phenotype associations from phenotyping studies of knockout mice
Measurement: association by various assays depending on phenotype

Genes (12):
- BMAL1 (basic helix-loop-helix ARNT like 1)
- C8orf44-SGK3 (C8orf44-SGK3 readthrough)
- CLOCK (clock circadian regulator)
- DGAT1 (diacylglycerol O-acyltransferase 1)
- DSG4 (desmoglein 4)
- FGF5 (fibroblast growth factor 5)
- LMNA (lamin A/C)
- NF1 (neurofibromin 1)
- NSUN2 (NOP2/Sun RNA methyltransferase 2)
- RASSF9 (Ras association domain family member 9)
- TBK1 (TANK binding kinase 1)
- TRPC4AP (transient receptor potential cation channel subfamily C member 4 associated protein)

Gene set: abnormal hair cycle anagen phase
anomaly in the growth phase of the hair cycle (Mammalian Phenotype Ontology, MP_0008858)
Link: http://www.informatics.jax.org/searches/Phat.cgi?id=MP:0008858
